Transcription factor: BPTF (bromodomain PHD finger transcription factor)
Species: Homo sapiens
Database: ChEA3 tissue library, colon
Content: genes co-expressed with the factor in samples of this tissue

Co-expressed genes (300):
BOD1L1, NIPBL, USP34, ALMS1, SETD2, ASH1L, BDP1, SMG1, ARID2, KMT2A, HELZ, PRRC2C, PHF3, UBN2, ZNF407, KMT2C, SCAF8, ANKRD17, MYCBP2, MGA, BRAF, WDFY3, NSD3, BRD10, SCAF11,
ZBED6, KDM5A, NF1, ATRX, CHD9, ZFC3H1, SETX, NFAT5, RP11-274B21.1, USP24, SYNE2, UBR5, DICER1, VPS13A, CSPP1, CPLANE1, MACF1, CHD2, BIRC6, MYSM1, LRRC37A4P, JMJD1C, DMXL2, RALGAPA1, BLTP1,
ANKHD1, RSF1, MYO9A, CEP290, CHD7, RUFY3, BAZ2B, VWA8, VPS13D, PBRM1, SON, PCM1, SMC5, BRWD1, KANSL1, NKTR, AKAP9, INVS, SMG1P3, UBR4, NSD1, TP53BP1, CHD6, ZNF460, MED13,
TNRC6B, MDN1, CDC42BPA, DOCK1, ZNF782, YLPM1, TRIP12, SENP6, GOLGA4, UTRN, TUT4, HERC2, KAT6B, MED13L, RAD50, NHLRC2, LRBA, BRWD3, UBE3A, NBPF19, PCF11, DMXL1, NBPF10, MON2, ATF7IP,
TRIO, ERCC6L2, DST, ARID1B, ZNF236, VPS13C, RBM26, SMG1P1, LRRTM2, TRIM33, MKLN1, SETD5, TNRC6A, ERC1, AKAP11, AHI1, TUT7, RC3H1, LATS1, PPP1R9A, HERC1, CDC73, PRP4K, NR2C2, ZZZ3,
DMTF1, ZNF644, KAT6A, ATXN2, ANKRD36C, ASXL2, RP11-631M6.3, ZNF609, CEP350, CENPC, ARFGEF1, RFX7, CLASP1, DOCK5, DGKH, YTHDC2, TLK2, AC026348.1, VPS13B, PRR14L, ANKRD36B, CDK12, INO80D, SMG1P5, MBTD1,
SPICE1, RAPGEF6, AC092881.1, ZKSCAN8, DNAJC13, PHIP, TASOR2, ZNF587B, ZMYM4, CEP95, INO80, CRYBG3, ZNF652, ZFYVE16, NCOR1, N4BP2, LARP1B, RAB3GAP2, RP11-162G10.1, ATR, PURA, SLTM, SPEN, ZNF462, ARHGEF12,
USF3, SMC6, BTAF1, TPR, ZNF292, WDR7, PSD3, SREK1, RIF1, LCORL, SMCHD1, NEMF, CHD1, VPS8, ERCC6, MLLT10, ATM, HECTD4, SLF2, SLK, INSYN2A, ATXN7, AP000769.1, PHF20L1, ANKRD36,
QSER1, TAOK1, CEP295, SPINK9, REV1, ZNF207, RGPD8, EP300, PCNX1, DDI2, RP11-1264N5.1, THOC2, CBX5, CLDN20, CEP192, PIKFYVE, EEA1, NBPF9, ANKRD12, RANBP2, KIF1B, SHPRH, NSFP1, SCLT1, AFF4,
CCDC66, GON4L, PDS5B, CLOCK, PTAR1, TRIP11, RABGAP1L, TSC1, TBL1XR1, DYNC1H1, TNKS, MAGI1, TASOR, RFX3, ZBTB37, NBPF14, RBM41, LCOR, EPG5, CHD8, TTC3, UBR1, PFN1P2, SECISBP2, SPG11,
KMT2E, ZC3H11A, DZIP3, ATAD2B, FRYL, CH17-472G23.4, ZFYVE26, RIC1, RALGAPB, DYRK1A, ZNF594, PAXBP1, ELK4, LRP6, PCNT, POLK, EHBP1, RC3H2, NECTIN3, OTUD4, EIF4G3, NCOA2, PEAK1, STRN, ZNF780B,
MAP3K2, EPC2, BCAS3, USP25, DIAPH2, CDK5RAP2, ZNF33A, ARAP2, CWF19L2, NANOGP5, TULP4, MTMR9, CCDC171, ZNF318, ZMYM2, RICTOR, TTN, MSH3, HUWE1, ZCCHC7, MRTFB, CCDC14, SOS1, ZNF638, ASCC3
